# relapsing-remitting multiple sclerosis

Organism: Rattus norvegicus
Source: Rat Genome Database disease ontology annotations
Evidence codes: ISO sequence orthology

A multiple sclerosis that is characterized by relapse (attacks of symptom flare-ups) followed by remission (periods of recovery). Symptoms may vary from mild to severe, and relapses and remissions may last for days or months. More than 80 percent of people who have MS begin with relapsing-remitting cycles.

Genes annotated directly (25):
- Ackr3 (atypical chemokine receptor 3): ISO from CTD PMID:34624384
- Adamts14 (ADAM metallopeptidase with thrombospondin type 1 motif, 14): ISO PMID:15913795
- Apoa4 (apolipoprotein A4): onset, ISO PMID:19383442
- Apoe (apolipoprotein E): ISO from CTD PMID:15096402
- Cd36 (CD36 molecule): ISO PMID:20855355
- Cd80 (Cd80 molecule): ISO PMID:21310664
- Chi3l1 (chitinase 3 like 1): ISO PMID:21159721
- Chia (chitinase, acidic): ISO PMID:21159721
- Chit1 (chitinase 1): ISO PMID:21159721
- Cspg4 (chondroitin sulfate proteoglycan 4): ISO PMID:10976643
- Ctss (cathepsin S): ISO PMID:21143385
- Fas (Fas cell surface death receptor): susceptibility, ISO PMID:15218339
- Grn (granulin precursor): disease progression, ISO PMID:21613335
- Havcr1 (hepatitis A virus cellular receptor 1): ISO PMID:15153541
- Hspa8 (heat shock protein family A (Hsp70) member 8): ISO PMID:21824468
- Klc1 (kinesin light chain 1): susceptibility, ISO PMID:17999208
- Mmp19 (matrix metallopeptidase 19): ISO PMID:11438176
- Mmp9 (matrix metallopeptidase 9): treatment, ISO PMID:16412833
- Nefh (neurofilament heavy chain): treatment, ISO PMID:15222692
- Nefl (neurofilament light chain): ISO PMID:30761586; ISO PMID:33658322
- Nod2 (nucleotide-binding oligomerization domain containing 2): disease progression, ISO PMID:20595247
- Nog (noggin): ISO PMID:21111488
- S100b (S100 calcium binding protein B): ISO PMID:12076997
- Serpine1 (serpin family E member 1): disease progression, ISO PMID:10739162
- Timp1 (TIMP metallopeptidase inhibitor 1): treatment, ISO PMID:16412833

Identifier: DOID:2378
Synonyms: Acute Relapsing Multiple Sclerosis; Relapsing-remitting MS; RRMS
Parent terms: is a multiple sclerosis
